Organism: Rattus norvegicus
Source: Gene Ontology annotations
Aspect: biological process
Evidence codes: IBA biological aspect of ancestor; IDA direct assay; IEA electronic annotation; IEP expression pattern; IMP mutant phenotype; ISO sequence orthology; ISS sequence or structural similarity

Genes annotated directly (13):
- Brsk1 (BR serine/threonine kinase 1): involved in, IDA (occurs in cholinergic synapse; occurs in ganglion) PMID:16630837; IDA (occurs in hippocampal formation) PMID:16630837; IEP (occurs in cholinergic synapse; occurs in ganglion) PMID:16630837; IEP (occurs in hippocampal formation) PMID:16630837; 2 more
- Napa (NSF attachment protein alpha): acts upstream of or within, ISO | involved in, IBA; IEA; ISO
- Napb (NSF attachment protein beta): acts upstream of or within, ISO | involved in, IBA; ISO
- Osbpl2 (oxysterol binding protein-like 2): involved in, IEA; ISO
- Rab3a (RAB3A, member RAS oncogene family): involved in, IDA PMID:21689256
- Stx1a (syntaxin 1A): involved in, IEA; ISO
- Stx1b (syntaxin 1B): involved in, ISS (occurs in hippocampal neuron); ISO
- Stxbp1 (syntaxin binding protein 1): involved in, IMP PMID:19255244; IDA PMID:21689256
- Stxbp5 (syntaxin binding protein 5): involved in, ISO
- Syngr3 (synaptogyrin 3): involved in, ISO
- Syp (synaptophysin): involved in, ISO
- Unc13a (unc-13 homolog A): involved in, IDA PMID:21689256; IEA
- Unc13b (unc-13 homolog B): involved in, IEA

Further genes annotated to more specific terms (1):
Rims1

GO term: regulation of synaptic vesicle priming
Any process that modulates the frequency, rate or extent of synaptic vesicle priming. Synaptic vesicle priming is the formation of SNARE-containing complexes, bringing synaptic vesicle membrane and plasma membranes into close proximity and thereby facilitating membrane fusion.
Identifier: GO:0010807
Parent terms: is a regulation of protein-containing complex assembly
Regulates: regulates synaptic vesicle priming
Child terms with annotated genes: positive regulation of synaptic vesicle priming (2)
